ENPP3 (Homo sapiens): relations recorded in curated interaction databases

ENPP3 interacts with CNKSR1 (BioGRID) [PMID 34187934]; CSE1L (BioGRID) [PMID 33961781]; DAPK3 (IntAct/BioGRID) [PMID 30021884]; DHRS2 (IntAct/BioGRID) [PMID 30021884]; EIF2B4 (BioGRID) [PMID 33961781]; FBXO6 (BioGRID) [PMID 22268729]; SAAL1 (BioGRID) [PMID 33961781].